microRNA set: UGAAGUG
Species: Arabidopsis thaliana
Database: miEAA, miRBase Seed family mature

microRNAs (6):
ath-miR395b, ath-miR395f, ath-miR395d, ath-miR395a, ath-miR395c, ath-miR395e
